# CARBONYL CYANIDE P-TRIFLUOROMETHOXYPHENYL HYDRAZONE

Organism: Homo sapiens
Source: DGIdb

Targets (7):
- ALDH1A1 (aldehyde dehydrogenase 1 family member A1): DTC
- ALOX15B (arachidonate 15-lipoxygenase type B): DTC
- CYP3A4 (cytochrome P450 family 3 subfamily A member 4): DTC
- EHMT2 (euchromatic histone lysine methyltransferase 2): DTC
- MAPT (microtubule associated protein tau): DTC
- TSHR (thyroid stimulating hormone receptor): DTC
- VDR (vitamin D receptor): DTC
